Organism: Homo sapiens
Source: Enrichr library Azimuth 2023
Set type: marker genes of a cell type
Resource: https://azimuth.hubmapconsortium.org/

Genes (9):
- AVP (arginine vasopressin)
- BEX1 (brain expressed X-linked 1)
- CD34 (CD34 molecule)
- CRYGD (crystallin gamma D)
- MLLT3 (MLLT3 super elongation complex subunit)
- MSRB3 (methionine sulfoxide reductase B3)
- MYCT1 (MYC target 1)
- NPDC1 (neural proliferation, differentiation and control 1)
- NPR3 (natriuretic peptide receptor 3)

Gene list: Bone Marrow-L2-Hematopoeitic Stem Cell
